fallopian tube disease
Homo sapiens, Alliance of Genome Resources disease annotations

A female reproductive system disease that is located in the fallopian tube.

Identifier: DOID:1962
Synonyms: fallopian tube diseases; tubal obstruction; tubal obstructions
Parent terms: is a female reproductive system disease; is a Adnexal Diseases
Child terms with annotated genes: salpingitis (1)
Evidence codes: IAGP association of genotype and phenotype; IEP expression pattern

Associated genes (2):
- CDKN1B (cyclin dependent kinase inhibitor 1B): marker, IEP PMID:17927588
- CCR5 (C-C motif chemokine receptor 5): implicated, IAGP PMID:16118671

Further genes annotated to more specific terms (1):
CFTR
